Organism: Homo sapiens
Source: Gene Ontology annotations
Aspect: biological process
Evidence codes: IBA biological aspect of ancestor; IDA direct assay; IEA electronic annotation; IMP mutant phenotype; IPI physical interaction

Genes annotated directly (10):
- AURKB (aurora kinase B): involved in, IMP PMID:19468067
- BUB3 (BUB3 mitotic checkpoint protein): involved in, IPI with BUB1B PMID:9660858
- CDK1 (cyclin dependent kinase 1): involved in, IDA PMID:18195732; IMP (has input SKA3) PMID:28479321
- CHAMP1 (chromosome alignment maintaining phosphoprotein 1): involved in, IMP PMID:21063390; IBA
- IK (IK cytokine): involved in, IMP PMID:22351768
- KNL1: acts upstream of or within, IDA PMID:22331848 | involved in, IEA; IBA
- MTBP (MDM2 binding protein): acts upstream of or within, IMP PMID:21274008 | involved in, IBA
- SPDL1 (spindle apparatus coiled-coil protein 1): involved in, IMP PMID:19468067; IEA; IBA
- ZW10: involved in, IMP PMID:19468067
- ZWILCH: involved in, IMP (has input ZW10) PMID:15824131; IBA

Further genes annotated to more specific terms (2):
RCC2 KNTC1

GO term: protein localization to kinetochore
Any process in which a protein is transported to, or maintained at, the kinetochore.
Identifier: GO:0034501
Synonyms: protein localisation to kinetochore
Parent terms: is a protein localization to chromosome, centromeric region; is a protein localization to condensed chromosome
Child terms with annotated genes: chromosome passenger complex localization to kinetochore (1); protein localization to kinetochore involved in kinetochore assembly (1)
